Organism: Homo sapiens
Source: Harmonizome dataset HMDB Metabolites of Enzymes
Set type: metabolite
Association: protein-metabolite associations by manual literature curation
Measurement: association by literature curation

Genes (34):
- LIPG (lipase G, endothelial type)
- PNPLA3 (patatin like domain 3, 1-acylglycerol-3-phosphate O-acyltransferase)
- PNPLA4 (patatin like domain 4, phospholipase and triacylglycerol lipase)
- CES1 (carboxylesterase 1)
- APOA5 (apolipoprotein A5)
- LIPC (lipase C, hepatic type)
- CPT2 (carnitine palmitoyltransferase 2)
- MOGAT3 (monoacylglycerol O-acyltransferase 3)
- CEL (carboxyl ester lipase)
- LIPE (lipase E, hormone sensitive type)
- LIPF (lipase F, gastric type)
- LIPA (lipase A, lysosomal acid type)
- LPL (lipoprotein lipase)
- CD36 (CD36 molecule (CD36 blood group))
- CPT1A (carnitine palmitoyltransferase 1A)
- PNLIPRP2 (pancreatic lipase related protein 2 (gene/pseudogene))
- CETP (cholesteryl ester transfer protein)
- SLC27A1 (solute carrier family 27 member 1)
- MOGAT2 (monoacylglycerol O-acyltransferase 2)
- APOC3 (apolipoprotein C3)
- MGLL (monoglyceride lipase)
- APOA4 (apolipoprotein A4)
- MTTP (microsomal triglyceride transfer protein)
- APOB (apolipoprotein B)
- P4HB (prolyl 4-hydroxylase subunit beta)
- APOE (apolipoprotein E)
- CPT1B (carnitine palmitoyltransferase 1B)
- APOA1 (apolipoprotein A1)
- MOGAT1 (monoacylglycerol O-acyltransferase 1)
- PNLIP (pancreatic lipase)
- DGAT1 (diacylglycerol O-acyltransferase 1)
- PLB1 (phospholipase B1)
- PNLIPRP1 (pancreatic lipase related protein 1)
- DGAT2 (diacylglycerol O-acyltransferase 2)

Set: TG(20:4(5Z,8Z,11Z,14Z)/18:1(9Z)/20:4(5Z,8Z,11Z,14Z))
Link: http://www.hmdb.ca/metabolites/HMDB54122
